microRNA set: Fatty Acid Beta Oxidation
Species: Mus musculus
Database: miEAA, miRPathDB WikiPathways mature

microRNAs (3):
mmu-miR-127-3p, mmu-miR-1938, mmu-miR-467b-5p
